autosomal recessive Robinow syndrome
Rattus norvegicus, Rat Genome Database disease ontology annotations

A Robinow syndrome characterized by autosomal recessive inheritance of severe skeletal dysplasia characterized by dysmorphic facial features, including frontal bossing, hypertelorism, and broad nose, short-limbed dwarfism, vertebral segmentation, and genital hypoplasia that has material basis in homozygous or compound heterozygous mutations in the ROR2 gene on chromosome 9q22.

Identifier: DOID:0060764
Synonyms: costovertebral segmentation defect-mesomelia syndrome; COSTOVERTEBRAL SEGMENTATION DEFECT WITH MESOMELIA; RRS
Parent terms: is a autosomal recessive disease; is a Robinow syndrome; is a Maxillofacial Abnormalities
Evidence codes: ISO sequence orthology; ISS sequence or structural similarity

Genes annotated directly (2):
- Prickle1 (prickle planar cell polarity protein 1): ISS from MouseDO
- Ror2 (receptor tyrosine kinase-like orphan receptor 2): ISO from OMIM; ISO from ClinVar PMID:10932186; ISO from CTD PMID:12815588; 4 more
